Organism: Xenopus tropicalis
Source: Alliance of Genome Resources disease annotations
Evidence codes: IEA electronic annotation

Associated genes (2):
- hpse2 (heparanase 2 (inactive)): implicated via orthology, IEA based on HPSE2 (Hsa), Hpse2 (Mmu)
- lrig2 (leucine-rich repeats and immunoglobulin like domains 2): implicated via orthology, IEA based on LRIG2 (Hsa)

Disease: urofacial syndrome
A syndrome that is characterized by inverted facial expressions in association with a severe and early-onset form of dysfunctional urinary voiding.
Identifier: DOID:0050816
Synonyms: hydronephrosis-inverted smile; hydronephrosis with peculiar facial expression; Inverted smile and occult neuropathic bladder; inverted smile-neurogenic bladder; Ochoa syndrome; partial facial palsy with urinary abnormalities
Parent terms: is a autosomal recessive disease; is a urinary system disease; is a syndrome; is a Facies
